increased heart left ventricle size
Mus musculus, Mouse Genome Informatics, Mammalian Phenotype annotations of single-gene genotypes

greater than average size of the left ventricle

Identifier: MP:0010579
Synonyms: enlarged heart left ventricle; enlarged left ventricle
Parent terms: is a increased heart ventricle size; is a abnormal heart left ventricle size
Child terms with annotated genes: heart left ventricle hypertrophy (100); increased heart left ventricle weight (26)

Genes whose perturbation gives this phenotype (51):
- Prpf8 (pre-mRNA processing factor 8): Prpf8<em1(IMPC)Bay>/Prpf8<+>
- Scn2b (sodium channel, voltage-gated, type II, beta): Scn2b<em1(IMPC)Bay>/Scn2b<em1(IMPC)Bay>
- Fbn1 (fibrillin 1): Fbn1<tm1Hcd>/Fbn1<+> PMID:15546004
- Eftud2 (elongation factor Tu GTP binding domain containing 2): Eftud2<tm1b(KOMP)Wtsi>/Eftud2<+>
- Alpk3 (alpha-kinase 3): Alpk3<tm1b(EUCOMM)Hmgu>/Alpk3<tm1b(EUCOMM)Hmgu>
- Casp8 (caspase 8): Casp8<em1(IMPC)Ccpcz>/Casp8<+>
- Csrp3 (cysteine and glycine-rich protein 3): Csrp3<tm1.1Kage>/Csrp3<tm1.1Kage> PMID:30048712
- Map3k12 (mitogen-activated protein kinase kinase kinase 12): Map3k12<tm1b(EUCOMM)Hmgu>/Map3k12<+>
- Arhgap24 (Rho GTPase activating protein 24): Arhgap24<tm1b(KOMP)Wtsi>/Arhgap24<tm1b(KOMP)Wtsi>
- Skil (SKI-like proto-oncogene): Skil<tm1b(EUCOMM)Hmgu>/Skil<tm1b(EUCOMM)Hmgu>
- Ppp3r1 (protein phosphatase 3, regulatory subunit B, alpha isoform (calcineurin B, type I)): Ppp3r1<tm1.1Jhon>/Ppp3r1<tm1.1Jhon> PMID:32882262
- Dnd1 (DND microRNA-mediated repression inhibitor 1): Dnd1<em1(IMPC)Bay>/Dnd1<em1(IMPC)Bay>
- Nos3 (nitric oxide synthase 3, endothelial cell): Nos3<tm1Unc>/Nos3<tm1Unc> PMID:12176963
- Iqcb1 (IQ calmodulin-binding motif containing 1): Iqcb1<em1(IMPC)Bay>/Iqcb1<+>
- Gcdh (glutaryl-Coenzyme A dehydrogenase): Gcdh<tm2b(EUCOMM)Hmgu>/Gcdh<tm2b(EUCOMM)Hmgu>
- Myl2 (myosin, light polypeptide 2, regulatory, cardiac, slow): Myl2<tm2.1Chen>/Myl2<tm2.1Chen> PMID:22426213
- Egfr (epidermal growth factor receptor): Egfr<wa2>/Egfr<wa2> PMID:25997932
- Ergic3 (ERGIC and golgi 3): Ergic3<tm1.1Bcgen>/Ergic3<tm1.1Bcgen> PMID:34994051
- Tonsl (tonsoku-like, DNA repair protein): Tonsl<em1(IMPC)Bay>/Tonsl<+>
- Rnf19b (ring finger protein 19B): Rnf19b<em1(IMPC)Ccpcz>/Rnf19b<+>
- Apol10b (apolipoprotein L 10B): Apol10b<tm1b(KOMP)Wtsi>/Apol10b<tm1b(KOMP)Wtsi>
- Erg (ETS transcription factor): Erg<em1(IMPC)Bay>/Erg<+>
- Adam17 (a disintegrin and metallopeptidase domain 17): Adam17<tm1.1Srj>/Adam17<tm1.1Srj> PMID:20603312
- Ndufs6 (NADH:ubiquinone oxidoreductase core subunit S6): Ndufs6<Gt(AR0138)Wtsi>/Ndufs6<Gt(AR0138)Wtsi> PMID:22474353
- Ldb3 (LIM domain binding 3): Ldb3<tm6.2Chen>/Ldb3<tm6.2Chen> PMID:21303826
- Gngt2 (guanine nucleotide binding protein (G protein), gamma transducing activity polypeptide 2): Gngt2<em1(IMPC)Bay>/Gngt2<em1(IMPC)Bay>
- Snrk (SNF related kinase): Snrk<tm1Rra>/Snrk<tm1Rra> PMID:25505152
- Mthfd2 (methylenetetrahydrofolate dehydrogenase (NAD+ dependent), methenyltetrahydrofolate cyclohydrolase): Mthfd2<tm1b(EUCOMM)Wtsi>/Mthfd2<+>
- Nexn (nexilin): Nexn<tm1.1Zhh>/Nexn<tm1.1Zhh> PMID:26659360; Nexn<em1Chen>/Nexn<em1Chen> PMID:32814711
- Atp1a1 (ATPase, Na+/K+ transporting, alpha 1 polypeptide): Atp1a1<em1(IMPC)Ccpcz>/Atp1a1<+>
- Hspb8 (heat shock protein family B (small) member 8): Hspb8<tm1.1Depr>/Hspb8<tm1.1Depr> PMID:21747053
- Col11a1 (collagen, type XI, alpha 1): Col11a1<em1(IMPC)Bay>/Col11a1<+>
- Slc10a2 (solute carrier family 10, member 2): Slc10a2<tm1b(KOMP)Mbp>/Slc10a2<tm1b(KOMP)Mbp>
- Baz1b (bromodomain adjacent to zinc finger domain, 1B): Baz1b<tm1Ska>/Baz1b<tm1Ska> PMID:19470456
- Man1b1 (mannosidase, alpha, class 1B, member 1): Man1b1<em1(IMPC)Bay>/Man1b1<+>
- Myh10 (myosin, heavy polypeptide 10, non-muscle): Myh10<tm3.1Rsad>/Myh10<tm3.1Rsad> PMID:24825879
- Prdm15 (PR domain containing 15): Prdm15<tm1b(EUCOMM)Wtsi>/Prdm15<+>
- Mrgprd (MAS-related GPR, member D): Mrgprd<tm5Mjz>/Mrgprd<tm5Mjz> PMID:30339496
- Slc2a12 (solute carrier family 2 (facilitated glucose transporter), member 12): Slc2a12<em2(IMPC)Bay>/Slc2a12<em2(IMPC)Bay>
- Fzd8 (frizzled class receptor 8): Fzd8<em1(IMPC)Bay>/Fzd8<em1(IMPC)Bay>
- Fnip1 (folliculin interacting protein 1): Fnip1<em1(IMPC)Ccpcz>/Fnip1<em1(IMPC)Ccpcz>
- Ergic2 (ERGIC and golgi 2): Ergic2<tm1.1Bcgen>/Ergic2<tm1.1Bcgen> PMID:34994051
- Raf1 (Raf1 proto-oncogene, serine/threonine kinase): Raf1<tm1.1Bgn>/Raf1<+> PMID:21339642
- Cnot3 (CCR4-NOT transcription complex, subunit 3): Cnot3<tm1Pngr>/Cnot3<+> PMID:20371351
- Oxa1l (oxidase assembly 1-like): Oxa1l<em1(IMPC)Bay>/Oxa1l<+>
- Rai2 (retinoic acid induced 2): Rai2<em1(IMPC)Bay>/Rai2<em1(IMPC)Bay>
- Rxfp3 (relaxin family peptide receptor 3): Rxfp3<em1(IMPC)Bay>/Rxfp3<em1(IMPC)Bay>
- Trpm2 (transient receptor potential cation channel, subfamily M, member 2): Trpm2<tm1.1Jych>/Trpm2<tm1.1Jych> PMID:23376831
- Pdlim5 (PDZ and LIM domain 5): Pdlim5<tm1.1Chen>/Pdlim5<tm1.1Chen> PMID:20538684
- Ttn (titin): Ttn<tm2.1Mgot>/Ttn<tm2.1Mgot> PMID:19679835
- Atad5 (ATPase family, AAA domain containing 5): Atad5<em1(IMPC)Bay>/Atad5<+>

Further genes annotated to more specific terms (116):
Abca1, Adamts6, Ap2b1, Arb2a, Atp2a2, Atp6ap2, b2b1117.2Clo, b2b1117Clo, b2b1163.2Clo, b2b1163Clo, b2b1200.2Clo, b2b1200Clo, b2b1511.2Clo, b2b1511Clo, b2b1594Clo, b2b1714Clo, b2b1723Clo, b2b1879Clo, b2b2059Clo, b2b2110.2Clo, b2b2110Clo, b2b2140Clo, b2b2153.1Clo, b2b2153.2Clo, b2b2153Clo,
b2b2187.2Clo, b2b2187Clo, b2b227.2Clo, b2b227Clo, b2b2362.2Clo, b2b2362Clo, b2b2696.2Clo, b2b2738Clo, b2b370Clo, b2b383Clo, b2b827Clo, b2b842Clo, b2b904.2Clo, b2b904Clo, b2b913Clo, b2b918Clo, b2b999Clo, Casq2, Cav1, Cav3, Chga, Ckm, Ckmt2, Cox7a1, Ctsl,
Cyp2j5, Des, Dnah11, Dnah5, Dsc2, Epo, Fitm1, Fkbp1b, Foxj1, Gaa, Gata5, Gla, Hdac9, Hey2, Hmga1, Hras, Ier3, Ins2, Irx4, Itgb3, Klf15, Lama4, Lamp2, Lep, Lepr,
Lox, Lrp2, Mapk7, Mb, Mir503hg, Mlip, Mus81, Mybpc3, Myh6, Mylk3, Ncor1, Ndst1, Nedd4l, Nos1, Nppa, Pfkm, Pkd1, Pla2g4a, Plat, Platr4, Pnpla2, Ptpn11, Robo1, Rreb1, Ryr2,
Slc8a1, Smtn, Sos1, Synm, Tal1, Terc, Thbs4, Timp4, Tnnc1, Trappc10, Trim63, Vav2, Vav3, Vdr, Xlch, Zfp418
